Organism: Homo sapiens
Source: Harmonizome dataset COMPARTMENTS Text-mining Protein Localization Evidence Scores
Set type: cellular component
Association: protein-cellular component associations from automated text-mining of biomedical literature
Measurement: association by text-mining

Genes (4):
- MIS12 (MIS12 kinetochore complex component)
- CENPS (centromere protein S)
- CENPC (centromere protein C)
- CSN1S1 (casein alpha s1)

Gene list: nuclear mis12/mind complex
A multiprotein kinetochore subcomplex that binds to centromeric chromatin and forms part of the inner kinetochore of a chromosome in the nucleus. It helps to recruit outer kinetochore subunits that will bind to microtubules. Nuclear localization arises in some organisms because the nuclear envelope is not broken down during mitosis. In S. cerevisiae, it consists of at least four proteins: Mtw1p, Nnf1p, Nsl1p, and Dsn1. (Gene Ontology, GO_0000818)
